# Nuclear factor erythroid derived 2 like 2 signaling pathway

Organism: Rattus norvegicus
Source: Wikipathways, Enrichment Map gene sets

Genes (124):
- Abcc1 (ATP binding cassette subfamily C member 1)
- Abcc3 (ATP binding cassette subfamily C member 3)
- Abcc4 (ATP binding cassette subfamily C member 4)
- Acta1 (actin, alpha 1, skeletal muscle)
- Acta2 (actin alpha 2, smooth muscle)
- Actb (actin, beta)
- Actc1 (actin, alpha, cardiac muscle 1)
- Actg1 (actin, gamma 1)
- Actg2 (actin gamma 2, smooth muscle)
- Akr1a1 (aldo-keto reductase family 1 member A1)
- Akr1b10 (aldo-keto reductase family 1 member B10)
- Akr7a2 (aldo-keto reductase family 7, member A2)
- Akr7a3 (aldo-keto reductase family 7 member A3)
- Aldh3a1 (aldehyde dehydrogenase 3 family, member A1)
- Aldoa (aldolase, fructose-bisphosphate A)
- Bach1 (BACH transcriptional regulator 1)
- Brca1 (BRCA1, DNA repair associated)
- Cbr1 (carbonyl reductase 1)
- Cbr1l2 (carbonyl reductase 1 like 2)
- Cdc34 (cell division cycle 34, ubiquitin conjugating enzyme)
- Cdkn1a (cyclin-dependent kinase inhibitor 1A)
- Crebbp (CREB binding lysine acetyltransferase)
- Dhcr7 (7-dehydrocholesterol reductase)
- Dnajb4 (DnaJ heat shock protein family (Hsp40) member B4)
- Dnajc5 (DnaJ heat shock protein family (Hsp40) member C5)
- Eif2ak3 (eukaryotic translation initiation factor 2 alpha kinase 3)
- Ephx1 (epoxide hydrolase 1)
- Fmo1 (flavin containing dimethylaniline monoxygenase 1)
- Fosl1 (FOS like 1, AP-1 transcription factor subunit)
- Fth1 (ferritin heavy chain 1)
- Ftl1 (ferritin light chain 1)
- Fyn (FYN proto-oncogene, Src family tyrosine kinase)
- G6pd (glucose-6-phosphate dehydrogenase)
- Gclm (glutamate cysteine ligase, modifier subunit)
- Gsk3b (glycogen synthase kinase 3 beta)
- Gsr (glutathione-disulfide reductase)
- Gss (glutathione synthetase)
- Gstk1 (glutathione S-transferase kappa 1)
- Gstm1 (glutathione S-transferase mu 1)
- Gstm2 (glutathione S-transferase mu 2)
- Gstm3 (glutathione S-transferase mu 3)
- Gstm4 (glutathione S-transferase mu 4)
- Gstm5 (glutathione S-transferase, mu 5)
- Gstm5l (glutathione S-transferase, mu 5-like)
- Gstm6 (glutathione S-transferase, mu 6)
- Gsto1 (glutathione S-transferase omega 1)
- Gsto2 (glutathione S-transferase omega 2)
- Gstp1 (glutathione S-transferase pi 1)
- Gstt1 (glutathione S-transferase theta 1)
- Gstt2 (glutathione S-transferase theta 2)
- Herpud1 (homocysteine inducible ER protein with ubiquitin like domain 1)
- Hmox1 (heme oxygenase 1)
- Hras (HRas proto-oncogene, GTPase)
- Jun (Jun proto-oncogene, AP-1 transcription factor subunit)
- Ldhb (lactate dehydrogenase B)
- Mafg (MAF bZIP transcription factor G)
- Mafk (MAF bZIP transcription factor K)
- Map2k1 (mitogen activated protein kinase kinase 1)
- Map2k6 (mitogen-activated protein kinase kinase 6)
- Map2k7 (mitogen activated protein kinase kinase 7)
- Map3k1 (mitogen-activated protein kinase kinase kinase 1)
- Map3k7 (mitogen activated protein kinase kinase kinase 7)
- Mapk1 (mitogen activated protein kinase 1)
- Mapk14 (mitogen activated protein kinase 14)
- Mapk3 (mitogen activated protein kinase 3)
- Mapk7 (mitogen-activated protein kinase 7)
- Mapk8 (mitogen-activated protein kinase 8)
- Mapk9 (mitogen-activated protein kinase 9)
- Mgst1 (microsomal glutathione S-transferase 1)
- Mgst2 (microsomal glutathione S-transferase 2)
- Mgst3 (microsomal glutathione S-transferase 3)
- Nfe2l2 (NFE2 like bZIP transcription factor 2)
- Nqo1 (NAD(P)H quinone dehydrogenase 1)
- Nqo2 (N-ribosyldihydronicotinamide:quinone dehydrogenase 2)
- Nras (NRAS proto-oncogene, GTPase)
- Pik3c2a (phosphatidylinositol-4-phosphate 3-kinase, catalytic subunit type 2 alpha)
- Pik3c2b (phosphatidylinositol-4-phosphate 3-kinase, catalytic subunit type 2 beta)
- Pik3c2g (phosphatidylinositol-4-phosphate 3-kinase, catalytic subunit type 2 gamma)
- Pik3c3 (phosphatidylinositol 3-kinase, catalytic subunit type 3)
- Pik3ca (phosphatidylinositol-4,5-bisphosphate 3-kinase, catalytic subunit alpha)
- Pik3cd (phosphatidylinositol-4,5-bisphosphate 3-kinase, catalytic subunit delta)
- Pik3r1 (phosphoinositide-3-kinase regulatory subunit 1)
- Pik3r2 (phosphoinositide-3-kinase regulatory subunit 2)
- Pik3r3 (phosphoinositide-3-kinase regulatory subunit 3)
- Pik3r5 (phosphoinositide-3-kinase, regulatory subunit 5)
- Pik3r6 (phosphoinositide-3-kinase, regulatory subunit 6)
- Pmf1 (polyamine-modulated factor 1)
- Prdx1 (peroxiredoxin 1)
- Prkca (protein kinase C, alpha)
- Prkcb (protein kinase C, beta)
- Prkcd (protein kinase C, delta)
- Prkce (protein kinase C, epsilon)
- Prkcg (protein kinase C, gamma)
- Prkci (protein kinase C, iota)
- Prkcq (protein kinase C, theta)
- Prkcz (protein kinase C, zeta)
- Prkd3 (protein kinase D3)
- Psmc2 (proteasome 26S subunit, ATPase 2)
- Psmc3 (proteasome 26S subunit, ATPase 3)
- Psmc4 (proteasome 26S subunit, ATPase 4)
- Psmc5 (proteasome 26S subunit, ATPase 5)
- Psmc6 (proteasome 26S subunit, ATPase 6)
- Raf1 (Raf-1 proto-oncogene, serine/threonine kinase)
- Ran (RAN, member RAS oncogene family)
- Rras (RAS related)
- Rras2 (RAS related 2)
- Scarb1 (scavenger receptor class B, member 1)
- Slc1a4 (solute carrier family 1 member 4)
- Slc2a1 (solute carrier family 2 member 1)
- Slc35b1 (solute carrier family 35, member B1)
- Slc7a11 (solute carrier family 7 member 11)
- Sod1 (superoxide dismutase 1)
- Sod2 (superoxide dismutase 2)
- Sod3 (superoxide dismutase 3)
- Sqstm1 (sequestosome 1)
- Taldo1 (transaldolase 1)
- Tp53 (tumor protein p53)
- Txn1 (thioredoxin 1)
- Ubb (ubiquitin B)
- Ube2k (ubiquitin-conjugating enzyme E2K)
- Ugdh (UDP-glucose 6-dehydrogenase)
- Usp14 (ubiquitin specific peptidase 14)
- Vcp (valosin-containing protein)
- Xpo1 (exportin 1)

Identifier: WP2376
